Organism: Homo sapiens
Source: MSigDB 2026.2.Hs, Human Phenotype Ontology

Members (565):
ATP1A3 ENPP1 MED16 NDUFA11 HYDIN HADHB SLC37A4 CHST14 DGUOK SMN1 PEX6 ZNF142 MMACHC GRIK2 TBCK ZNF408 VPS45 TJP2 IRF4 LRP5 SOX11 TSFM AP4S1 COL7A1 MARS1
UNC13D USP18 CRYAB PIGP GUCY1A1 ATP6V0A1 RRM2B DNAL1 USP53 LGI1 CD274 RIPOR2 PSMB9 PACS2 NDUFS2 MSL2 SUPT16H NDUFS8 TMEM163 LYRM4 TRIP4 CIC KIF14 SIN3A CACNA2D2
WDR45B ATP5F1A UNC13A SH3PXD2B KCNJ13 NDUFA2 ASNS ACADVL CLCN3 HCFC1 TP73 GMPPA CLPB NEDD4L HTRA2 ARNT2 CRELD1 KLHL20 KRT5 ADK MUSK FKRP AHDC1 LTBP1 COQ9
AHR CLXN DIAPH1 SCN3A PTS ATP5F1D RNF125 KCNJ11 PSKH1 PPP2CA SKIC2 AGK KRT14 MOCS2 F8 CRLS1 ATP6AP1 SLC2A10 KDM5B TMEM63B SLC4A10 PNLIP XPA SPINK5 LMNA
NEUROG1 MTR SCNN1B PSMD12 CAV1 RAP1B KDM6B TRMT5 GLRB NEK10 DRC1 SLC10A2 TMEM240 G6PC3 RFC4 ZNF808 TRAPPC4 PHOX2B TNNT1 UQCC3 FRMD5 KLF1 SEC61A1 CPS1 DCLRE1C
C1QC UBE3C PKHD1 SHMT2 ABHD16A PUM1 CFAP410 DENND5A ITGB2 PROC SLC5A1 EXTL3 STIM1 DGAT1 FTH1 HPD FGF12 CCDC78 ADA2 PSAP HADHA POLE ABCC8 AKR1D1 SRP54
SRSF1 LCT NUP133 TUBA1A RAP1GDS1 LYN SCNN1G ABCD4 LAMA3 SOX10 ABCC6 MRPL39 TRMT10C OTC DNAH5 TFAM RFXAP AGPAT2 KIF5A COX15 ALDH7A1 GMPPB SLC25A13 MAG ZBTB20
NDUFA10 MAGEL2 WAS CACNA1G SCN9A SLC12A6 COQ4 PURA HR NEK8 ATP6AP2 NUDT2 EBF3 PTF1A GET3 IL36RN NLRC4 PDP1 COL6A3 OSTM1 BTK FOXRED1 CACNA1I RAC1 SLC35A2
NOS1AP ASL NR1H4 AXIN1 DNAAF5 SUCLG1 AUTS2 VAMP1 ITGB3 GRIN2D EIF3F HDAC4 DOCK2 SYNJ1 LRPPRC NFU1 HACD1 NR0B1 F13A1 EMILIN1 STS CD320 STX3 PROS1 SLC2A1
AGR2 KCNT2 ZSCAN10 KCNB1 EEF1A2 MPV17 CILK1 COX10 TSPYL1 NDUFV2 CSF3R TEFM GALT VPS13B KCNJ1 HCK VIPAS39 VPS50 CA5A ARL13B TP53 HMBS KCNQ3 RBL2 UPF3B
ALG11 WDR83OS UFSP2 LDB3 GABRG2 BCKDHB OTUD7A GNAO1 ACTA1 HSD17B4 SMARCAD1 ITPR3 HLCS ANK1 RPS19 LSS STAT3 ERCC5 OCLN OTX2 GTPBP3 POLR1A COX4I2 SLC51B KYNU
CALM2 C2orf69 GLI2 PLVAP NLRP3 CELF2 NUP214 CDC42BPB PAX8 TPI1 IKBKG CHAMP1 SCN4A AVPR2 MDH2 SLC6A3 AP3B2 GLUD1 CLDN1 MMAB SMARCA2 CDSN CEP120 BRAT1 OTULIN
MAN2B2 MCIDAS RAG1 MOCS3 OXCT1 TRAF7 MMUT EPCAM IL2RG RP1L1 SLC39A7 SERPINB7 INTS11 FOCAD FBP1 COL6A2 HADH COX11 TRNT1 RHOBTB2 IL1RN HSD3B7 GALE LIPT2 MYL2
PLXNA1 ERF LTBP3 MYO1H GUF1 MRPS34 IKZF2 TCN2 STXBP1 CYP11B1 ADNP ATP11A H1-4 MTRR STING1 CACNA1S SAMHD1 GCH1 AP1S2 COX16 CHASERR ATP1A2 PPP1R21 SECISBP2 DEPDC5
NHEJ1 RYR1 HYOU1 RRAGC CACNA1A WARS2 MPDU1 AMT RPGRIP1 HSPD1 INSR ADAR NEUROG3 PMM2 CHAT QARS1 RPL3L ATP6V0A4 NFASC SLC6A17 RNU5B-1 LAMB2 ITGA3 SFTPB ABAT
SCNN1A ODAD4 PDSS2 C12orf57 FGF13 ARX INPP4A GALM RAI1 DNM1L CHRND DBT NLRP12 ADSL SPTBN4 DHX9 RAG2 PLPBP KMT2D SLC6A5 NSRP1 FEM1B COL12A1 LIAS SPATA7
VARS2 AK2 PEX2 ACOX1 CYP7B1 UGT1A1 CBS ASS1 NDUFA9 BRAF NFIX PIGU HPDL UBA5 SLC2A2 CD79A FARS2 RBSN HPS5 ADA KIF12 SLC10A1 HID1 RRP12 KDM6A
UQCC2 NDUFAF3 RNF31 NT5C3A PDHA1 ATP5PO MYBPC3 ATP1A1 LAT SLC38A3 ARHGDIA DNAI2 GCSH VDR TDO2 CLCN7 FOXG1 SLC13A5 KCNH5 KCNT1 ARL2BP NR3C2 PPCS TOR1A PRDX1
GLIS3 SLC19A1 PPOX RHAG CALM1 COPZ1 ELFN1 TSHR ACSL5 FOXN1 PEX1 SLC25A1 KCNC2 GGCX DCDC2 SUOX NAGS POMP WWOX SLC1A2 DCN LMBRD1 TPM1 NPC2 SAMD9
GFPT1 PXDN MCCC1 RBCK1 HNF4A IFIH1 ATP2A1 TTN CFAP300 CTNNB1 SELENOI STT3A ALPK3 WASHC4 RIPK1 NKX6-2 ACY1 POMC DUT AQP2 TNFSF11 ESAM SLC25A22 PCDHGC4 IRS4
TRMU NDUFS1 GLYCTK TMEM38B ARG1 AIRE DOHH TELO2 SNX14 LZTR1 ZFX AMACR SCN8A LYST FBXL4 ST3GAL5 CHRNE GRIN1 ODAD1 LBX1 UBA1 NSD1 TRPV4 PSAT1 KCNMA1
TUBA4A SOX17 NAA20 SKOR2 DNASE2 AEBP1 CYP11B2 GJB2 C1QBP MINPP1 UGGT1 SCO2 ITGA2B CARMIL2 CNTN1 GAD1 GCDH TNFRSF11A ARPC5 ACADS KRT10 NKX2-1 MYO5B MRAP SELENON
STAG1 KCNJ5 KCNQ2 PTCRA DNAAF6 RERE MRPL3 ALG12 TG GPHN ANO1 DNAJC21 CACNA1C AP4E1 NDUFS6

Gene set: HP_NEONATAL_ONSET
Neonatal onset. Onset of signs or symptoms of disease within the first 28 days of life. [https://orcid.org/0000-0002-0736-9199]
Exact source: HP:0003623
